mir452
Homo sapiens, Harmonizome dataset GeneRIF Biological Term Annotations

microRNA 452. microRNAs (miRNAs) are short (20-24 nt) non-coding RNAs that are involved in post-transcriptional regulation of gene expression in multicellular organisms by affecting both the stability and translation of mRNAs. miRNAs are transcribed by RNA polymerase II as part of capped and polyadenylated primary transcripts (pri-miRNAs) that can be either protein-coding or non-coding. The primary transcript is cleaved by the Drosha ribonuclease III enzyme to produce an approximately 70-nt stem-loop precursor miRNA (pre-miRNA), which is further cleaved by the cytoplasmic Dicer ribonuclease to generate the mature miRNA and antisense miRNA star (miRNA*) products. The mature miRNA is incorporated into a RNA-induced silencing complex (RISC), which recognizes target mRNAs through imperfect base pairing with the miRNA and most commonly results in translational inhibition or destabilization of the target mRNA. The RefSeq represents the predicted microRNA stem-loop. [provided by RefSeq, Sep 2009] (NCBI Entrez Gene Database, 574412)

Set type: biological term
Association: gene-biological term associations from literature-supported statements describing functions of genes
Measurement: association by literature curation

Genes (4):
- CDKN1B (cyclin dependent kinase inhibitor 1B)
- MIR224 (microRNA 224)
- MIR452 (microRNA 452)
- GABRE (gamma-aminobutyric acid type A receptor subunit epsilon)
